microcephalic osteodysplastic primordial dwarfism type II
Xenopus tropicalis, Alliance of Genome Resources disease annotations

An osteochondrodysplasia that is a form of microcephalic osteodysplastic primordial dwarfism that has material basis in homozygous or compound heterozygous mutation in the PCNT gene, encoding pericentrin, on chromosome 21q22. It is characterized by intrauterine growth retardation, severe proportionate short stature, and microcephaly.

Identifier: DOID:0060609
Synonyms: Majewski osteodysplastic primordial dwarfism type II; microcephalic osteodysplastic primordial dwarfism, type 2; microcephalic osteodysplastic primordial dwarfism with tooth abnormalities; MOPD2; MOPD II; MOPDII
Parent terms: is a autosomal recessive disease; is a Microcephalic Osteodysplastic Primordial Dwarfism
Evidence codes: IEA electronic annotation

Associated genes (1):
- pcnt (pericentrin): implicated via orthology, IEA based on PCNT (Hsa), Pcnt (Mmu)
